Organism: Homo sapiens
Source: Harmonizome dataset HMDB Metabolites of Enzymes
Set type: metabolite
Association: protein-metabolite associations by manual literature curation
Measurement: association by literature curation

Genes (34):
APOA1, APOA4, APOA5, APOB, APOC3, APOE, CD36, CEL, CES1, CETP, CPT1A, CPT1B, CPT2, DGAT1, DGAT2, LIPA, LIPC, LIPE, LIPF, LIPG, LPL, MGLL, MOGAT1, MOGAT2, MOGAT3,
MTTP, P4HB, PLB1, PNLIP, PNLIPRP1, PNLIPRP2, PNPLA3, PNPLA4, SLC27A1

Set: TG(18:1(11Z)/18:2(9Z,12Z)/22:5(7Z,10Z,13Z,16Z,19Z))
Link: http://www.hmdb.ca/metabolites/HMDB49405
